# cerebellum development (GO:0021549)

Organism: Homo sapiens
Source: miEAA, GO Annotations indirect mature

microRNAs (219):
hsa-miR-103a-3p, hsa-miR-106a-5p, hsa-miR-106b-5p, hsa-miR-107, hsa-miR-1207-5p, hsa-miR-1231, hsa-miR-1236-3p, hsa-miR-1237-3p, hsa-miR-1243, hsa-miR-1248, hsa-miR-1250-3p, hsa-miR-125a-3p, hsa-miR-1270, hsa-miR-1277-5p, hsa-miR-1292-5p, hsa-miR-1299, hsa-miR-1301-3p, hsa-miR-130a-5p, hsa-miR-130b-5p, hsa-miR-1324, hsa-miR-133a-5p, hsa-miR-133b, hsa-miR-138-5p, hsa-miR-139-3p, hsa-miR-141-3p,
hsa-miR-142-3p, hsa-miR-148b-3p, hsa-miR-153-5p, hsa-miR-17-5p, hsa-miR-185-5p, hsa-miR-18a-5p, hsa-miR-1908-5p, hsa-miR-190a-3p, hsa-miR-192-5p, hsa-miR-193b-3p, hsa-miR-200a-3p, hsa-miR-200a-5p, hsa-miR-200b-3p, hsa-miR-200b-5p, hsa-miR-200c-3p, hsa-miR-203b-5p, hsa-miR-204-5p, hsa-miR-20a-5p, hsa-miR-20b-5p, hsa-miR-211-5p, hsa-miR-218-5p, hsa-miR-219a-5p, hsa-miR-223-5p, hsa-miR-23a-3p, hsa-miR-23b-3p,
hsa-miR-23c, hsa-miR-2681-5p, hsa-miR-26b-5p, hsa-miR-299-5p, hsa-miR-29b-1-5p, hsa-miR-302b-5p, hsa-miR-302c-5p, hsa-miR-302d-5p, hsa-miR-30a-5p, hsa-miR-31-5p, hsa-miR-3122, hsa-miR-3133, hsa-miR-3136-5p, hsa-miR-3152-5p, hsa-miR-3153, hsa-miR-3175, hsa-miR-3185, hsa-miR-32-3p, hsa-miR-323a-3p, hsa-miR-324-5p, hsa-miR-329-5p, hsa-miR-3609, hsa-miR-3654, hsa-miR-3655, hsa-miR-3692-5p,
hsa-miR-374a-5p, hsa-miR-374b-5p, hsa-miR-378a-3p, hsa-miR-378a-5p, hsa-miR-3913-5p, hsa-miR-4263, hsa-miR-4267, hsa-miR-4269, hsa-miR-4288, hsa-miR-429, hsa-miR-4306, hsa-miR-4433b-5p, hsa-miR-4439, hsa-miR-4446-5p, hsa-miR-4464, hsa-miR-4471, hsa-miR-4477a, hsa-miR-4497, hsa-miR-450a-1-3p, hsa-miR-4513, hsa-miR-4514, hsa-miR-4531, hsa-miR-4644, hsa-miR-4646-3p, hsa-miR-4666b,
hsa-miR-4692, hsa-miR-4695-3p, hsa-miR-4742-5p, hsa-miR-4748, hsa-miR-4753-3p, hsa-miR-4755-5p, hsa-miR-4763-3p, hsa-miR-4767, hsa-miR-4768-5p, hsa-miR-4779, hsa-miR-4782-3p, hsa-miR-4790-3p, hsa-miR-4796-3p, hsa-miR-4797-5p, hsa-miR-483-5p, hsa-miR-484, hsa-miR-495-3p, hsa-miR-5003-3p, hsa-miR-5006-3p, hsa-miR-500a-5p, hsa-miR-501-3p, hsa-miR-501-5p, hsa-miR-5011-3p, hsa-miR-5011-5p, hsa-miR-502-3p,
hsa-miR-5047, hsa-miR-5192, hsa-miR-519d-3p, hsa-miR-526b-3p, hsa-miR-544a, hsa-miR-548ah-5p, hsa-miR-548at-5p, hsa-miR-548b-3p, hsa-miR-548e-5p, hsa-miR-550b-3p, hsa-miR-552-3p, hsa-miR-552-5p, hsa-miR-561-3p, hsa-miR-5688, hsa-miR-574-5p, hsa-miR-576-5p, hsa-miR-600, hsa-miR-602, hsa-miR-605-3p, hsa-miR-6071, hsa-miR-6077, hsa-miR-6083, hsa-miR-6128, hsa-miR-6131, hsa-miR-6134,
hsa-miR-615-5p, hsa-miR-620, hsa-miR-623, hsa-miR-627-3p, hsa-miR-632, hsa-miR-639, hsa-miR-6501-3p, hsa-miR-6504-3p, hsa-miR-6507-5p, hsa-miR-6513-5p, hsa-miR-6516-5p, hsa-miR-663a, hsa-miR-6715b-3p, hsa-miR-6715b-5p, hsa-miR-6718-5p, hsa-miR-6733-5p, hsa-miR-6738-3p, hsa-miR-6739-5p, hsa-miR-6742-5p, hsa-miR-6758-3p, hsa-miR-6758-5p, hsa-miR-6766-3p, hsa-miR-6778-3p, hsa-miR-6783-5p, hsa-miR-6787-5p,
hsa-miR-6791-3p, hsa-miR-6809-3p, hsa-miR-6809-5p, hsa-miR-6817-3p, hsa-miR-6820-5p, hsa-miR-6828-3p, hsa-miR-6829-3p, hsa-miR-6830-5p, hsa-miR-6831-3p, hsa-miR-6832-3p, hsa-miR-6833-3p, hsa-miR-6835-3p, hsa-miR-6836-3p, hsa-miR-6843-3p, hsa-miR-6848-3p, hsa-miR-6855-3p, hsa-miR-6856-5p, hsa-miR-6857-3p, hsa-miR-6867-5p, hsa-miR-6873-3p, hsa-miR-6895-5p, hsa-miR-7-1-3p, hsa-miR-7-2-3p, hsa-miR-7106-5p, hsa-miR-7110-3p,
hsa-miR-7151-3p, hsa-miR-7156-3p, hsa-miR-765, hsa-miR-7704, hsa-miR-7849-3p, hsa-miR-7977, hsa-miR-8059, hsa-miR-8066, hsa-miR-8485, hsa-miR-875-3p, hsa-miR-877-5p, hsa-miR-887-5p, hsa-miR-92a-2-5p, hsa-miR-93-3p, hsa-miR-93-5p, hsa-miR-940, hsa-miR-942-5p, hsa-miR-943, hsa-miR-9500
